PMC3073847__F1
Homo sapiens, Harmonizome dataset PFOCR Pathway Figure Associations 2023

TGFB signaling pathway TGFB is secreted in a latent form and activation is mediated by several molecules including furin and emilin (Pathway Figure Optical Character Recognition, )

Study: PMC3073847
Link: https://pfocr.wikipathways.org/figures/PMC3073847__F1.html
Set type: pathway

Genes (15):
ACVRL1, EMILIN1, ENG, FURIN, MAP3K7, SMAD1, SMAD2, SMAD3, SMAD4, SMAD5, TGFB1, TGFB2, TGFB3, TGFBR1, TGFBR2
